Organism: Canis lupus familiaris
Source: Gene Ontology annotations
Aspect: molecular function
Evidence codes: IEA electronic annotation

Genes annotated directly (2):
- CBX5 (chromobox 5): enables, IEA
- CBX1 (chromobox 1): enables, IEA

GO term: histone H1K26me1 reader activity
A histone reader that recognizes a histone H1 monomethylated at lysine 26.
Identifier: GO:0160267
Parent terms: is a histone H1 reader activity
